# CEPshDR

Organism: Caenorhabditis elegans
Source: WormBase anatomy annotations

Cephalic sheath, sheet-like processes envelop meuropil of the ring and part of ventral ganglion

Genes expressed here (11):
- glt-1 (Excitatory amino acid transporter): WBPaper00056619 | enriched, WBPaper00056619; WBPaper00061651
- hlh-17 (Helix-loop-helix protein 17): WBPaper00026651; WBPaper00031917 | enriched, WBPaper00056619; WBPaper00061651
- inx-11 (Innexin;Innexin-11): WBPaper00034741 | enriched, WBPaper00061340
- inx-13 (Innexin): WBPaper00034741 | enriched, WBPaper00061651
- inx-3 (Innexin-3): WBPaper00034741
- inx-5 (Innexin-5): WBPaper00034741 | enriched, WBPaper00061340
- nas-11 (Zinc metalloproteinase nas-11): WBPaper00035910
- nhr-57 (Nuclear hormone receptor family member nhr-57): WBPaper00003754
- prkl-1 (LIM zinc-binding domain-containing protein): uncertain, WBPaper00044287
- ptr-10 (SSD domain-containing protein): WBPaper00031917 | enriched, WBPaper00061340
- sng-1 (Synaptogyrin homolog 1): WBPaper00039786

Genes expressed here: enriched, WBPaper00056619 (410):
abhd-5.2, abt-4, ace-2, acl-12, acr-2, acr-21, acs-22, acs-4, acy-1, acy-2, adr-1, aip-1, aman-2, ant-1.2, apb-3, apm-3, apt-9, ari-1.4, arrd-17, arrd-26, arrd-7, asp-4, asp-7, asp-8, atf-2,
atg-4.1, B0244.15, bltp-3B, bra-1, C02B8.6, C03H12.1, C05E11.3, C07A4.3, C09E8.1, C09F5.3, C10C5.4, C14B1.3, C18B2.4, C18D4.4, C23H4.6, C32H11.3, C33G3.6, C40A11.3, C40A11.4, C40A11.6, C44B12.6, C47G2.4, C49C3.9, C49G7.10, C49G7.12,
C49G7.7, C52B9.8, C53C11.5, C53D5.5, C53D6.6, C56A3.4, C56G2.15, cav-1, cav-2, ccb-1, cdc-5L, cdf-1, cdk-11.1, cdk-4, cdk-8, cec-1, ceh-44, ceh-6, cel-1, cept-1, cest-26, cest-32, cest-8, cgef-1, cic-1,
cids-2, citk-1, citk-2, clc-1, clec-162, clip-1, cng-3, cpd-2, cpr-3, crml-1, ctf-8, cyb-1, cyn-8, daf-16, decr-1.3, dgn-1, dhc-1, dhhc-9, dhs-22, dhs-26, dli-1, dsh-1, ecps-1, egl-19, elks-1,
elo-7, elt-3, eng-1, eor-1, ephx-1, erm-1, evl-18, exc-6, F09G2.8, F10E7.9, F11C1.7, F13A7.11, F13B12.6, F26E4.3, F26F4.8, F35C11.2, F35C11.3, F38E9.1, F44E5.4, F44E5.5, F47D12.3, F54D1.6, F54E4.4, F57B9.3, faah-1,
fath-1, fipp-1, flap-1, fndc-1, fos-1, frm-10, fut-8, gab-1, gad-3, gck-1, gcp-2.2, ggtb-1, gid-1, glb-16, glb-32, glct-6, gls-1, gly-2, gnrr-2, gogo-1, golg-2, gpa-10, gpa-2, grp-1, gst-16,
gst-22, gst-44, gst-6, gst-9, H27A22.1, H40L08.1, ham-1, ham-3, hcp-6, hil-6, him-1, hlh-31, hlh-32, hmg-1.2, hsp-25, hsp-4, hsp-70, hst-2, hum-2, hum-5, ifa-4, ifc-2, igcm-3, ina-1, ipla-1,
ipla-2, ire-1, irx-1, itr-1, itx-1, jac-1, jkk-1, K01A12.3, K07C11.7, K08D8.4, K08D8.6, K08E4.2, K08F9.3, K09D9.1, kap-1, kcnl-1, kdin-1, kin-18, knl-2, kola-1, lec-10, lec-11, lec-12, lec-3, lec-8,
lec-9, let-502, let-607, lgc-31, lgc-36, lgc-38, lin-11, lin-2, lpd-3, lron-11, lron-5, lrp-2, M02B1.3, mab-20, mau-8, max-1, mbd-2, mbl-1, mbr-1, mec-6, memb-2, metl-9, mix-1, mlc-7, mocs-1,
mrck-1, mrp-1, nas-39, ncap-1, ncbp-1, ncs-6, ndx-8, nfyc-1, nhr-104, nhr-110, nhr-115, nhr-117, nhr-178, nhr-183, nhr-203, nhr-207, nhr-208, nhr-210, nhr-228, nhr-231, nhr-232, nhr-275, nhr-47, nhr-56, nhr-95,
nlr-1, nmgp-1, nrfl-1, obr-1, odd-2, oga-1, otpl-3, pacs-1, paic-1, panl-2, paqr-1, pcdr-1, pde-3, pdzd-8, pho-12, pif-1, pigk-1, pigm-1, pin-2, plc-1, plc-2, plp-2, pold-2, pptr-2, psme-4,
ptb-1, ptd-2, ptp-3, pup-3, R03H10.6, R10F2.6, R12C12.6, rabr-1, rabr-2, ral-1, rap-1, rfl-1, rgef-1, rgs-1, rgs-5, rhgf-1, ric-19, rilp-1, rod-1, rom-1, rpa-4, rpn-11, rpn-2, rpt-1, rrc-1,
rsef-1, rsf-1, rskd-1, rund-1, sad-1, scd-2, sel-10, seld-1, sike-1, sir-2.1, skr-21, slo-2, snf-11, snpc-1.1, snpn-1, snx-27, sorf-1, spc-1, srdf-2.2, srdf-3, stau-1, sti-1, stim-1, such-1, suf-1,
swsn-4, swsn-9, T02C1.2, T04F3.4, T05C12.1, T07D3.4, T07D3.5, T09B9.4, T14B4.3, T19D12.4, T23G11.4, taf-5, tag-115, tag-180, tag-191, tag-343, tank-1, tat-5, tbc-16, tbc-18, tbc-2, tbc-6, tent-5, tes-1, tex-2,
tgs-1, tig-2, tmed-13, tpra-1, trpl-2, ttll-5, ttyh-1, twf-2, twk-13, twk-29, twk-3, ubh-1, uggt-1, unc-116, unc-16, unc-2, unc-3, unc-36, unc-4, unc-44, unc-54, unc-71, unc-84, use-1, vab-10,
vab-15, valv-1, ver-3, viro-2, vps-18, vps-41, vps-45, W04B5.3, W04C9.5, W08E3.4, xbp-1, Y110A7A.9, Y119C1B.3, Y18H1A.11, Y24D9B.1, Y34B4A.2, Y34B4A.4, Y37F4.6, Y39A3A.3, Y39E4B.5, Y42A5A.1, Y47G6A.5, Y51H4A.13, Y57G11C.22, Y71H2AM.6,
Y73B3A.3, Y73F8A.5, ZC239.3, ZC239.4, ZC328.3, ZC373.5, zig-1, ZK973.11, ztf-11, zwl-1

Genes expressed here: enriched, WBPaper00056619; WBPaper00061340; WBPaper00061651 (11):
- add-2 (Adducin-related protein 2;Class II aldolase/adducin N-terminal domain-containing protein)
- aqp-7 (Aquaporin-9)
- bug-1 (EGF-like domain-containing protein)
- F31D5.2 (UNC93-like protein MFSD11)
- F59F5.7 (DM13 domain-containing protein)
- gst-21 (glutathione transferase)
- ifb-1 (Intermediate filament protein ifb-1)
- K09G1.1 (MARVEL domain-containing protein)
- kcc-3 (Amino acid permease;Potassium/chloride cotransporter 3)
- let-4 (Leucine-rich repeat-containing protein let-4)
- nex-3 (Annexin)

Genes expressed here: enriched, WBPaper00056619; WBPaper00061651 (8):
- cka-1 (Choline/ethanolamine kinase)
- fdgt-1 (Facilitated glucose transporter protein 1)
- gst-12 (glutathione transferase)
- H14N18.4 (Gamma-glutamyltranspeptidase 1)
- irk-3 (IRK_C domain-containing protein;Inward rectifier potassium channel C-terminal domain-containing protein)
- ntfc-1 (Cytosolic purine 5'-nucleotidase)
- T05A1.5 (Major facilitator superfamily (MFS) profile domain-containing protein)
- vha-5 (V-type proton ATPase 116 kDa subunit a 2)

Genes expressed here: enriched, WBPaper00056619; WBPaper00061340 (15):
abts-4, C08G9.2, clr-1, djr-1.2, F21D5.9, fmi-1, gmeb-3, hgap-2, igcm-4, lipl-6, nas-13, plx-2, snf-1, T19C3.4, vang-1

Genes expressed here: enriched, WBPaper00061340 (229):
aat-3, acy-3, atf-8, bed-3, blmp-1, C01B10.11, C01F1.5, C04C11.1, C05D9.4, C06A6.7, C06E4.2, C07A9.12, C09F12.2, C09F5.1, C10E2.2, C11E4.6, C11H1.7, C11H1.9, C13F10.5, C13F10.6, C15F1.2, C23H3.2, C27B7.9, C29E4.9, C30F12.5,
cbd-1, cdh-3, ced-6, ceh-18, ceh-30, ceh-31, cepr-104.2, chdp-1, che-14, cima-1, clc-2, clc-5, clc-8, clec-266, clec-65, cnx-1, col-177, col-61, cpr-5, cutl-21, cutl-24, cutl-28, D2030.12, D2096.10, dap-1,
ddo-3, dhs-27, dis-3, drn-1, dyf-4, eak-6, egg-6, egl-38, exc-7, F08G12.11, F10G8.2, F11E6.8, F13E9.11, F13G3.7, F13H10.6, F15B9.6, F16F9.4, F18C5.10, F21G4.1, F28F9.3, F31A3.5, F32D8.3, F34H10.3, F35D2.3, F44D12.6,
F46C3.2, F46G11.2, F48C5.2, F49C5.12, F52C9.5, F53B3.3, F53E4.2, F54E4.3, F55D12.1, F55G1.15, F56H11.2, famk-1, fbxb-101, fbxo-11.2, fmil-1, fmo-2, fmo-4, fox-1, frl-1, fut-6, gcy-22, gldi-7, gln-6, gnrr-6, gpx-5,
grl-1, gst-35, hhat-2, his-48, his-66, hot-4, hot-6, hrg-1, hsp-43, htp-3, hum-10, K02E10.6, K02G10.5, K12G11.6, K12H6.7, klc-1, kxd-1, let-653, lfi-1, lgl-1, lim-7, lin-24, lron-14, ltd-1, M05B5.3,
M117.1, M176.5, mab-21, mab-31, magu-2, mboa-1, mlt-7, mup-4, nas-12, nhr-180, nhr-221, nhr-23, nhr-55, nhr-58, nmrk-1, npr-36, nrf-6, nssp-16, nsy-4, obr-2, pac-1, pbo-5, perm-5, phlp-2, pqn-83,
ptr-15, R05G6.10, R09A8.5, R11G1.2, rdy-2, rgs-7, rig-4, rin-1, riok-1, rme-8, sax-7, scly-1, sel-2, sel-7, sma-3, soap-1, srd-54, srg-22, srlf-31, sru-27, srx-42, srx-76, sul-3, swah-1, syx-2,
T01D3.3, T02E9.6, T03D8.6, T04C12.8, T04G9.4, T05H4.11, T07F12.1, T09B9.1, T10B10.8, T10B5.10, T10C6.10, T15B12.1, T19C4.5, T23B3.2, T23F2.3, T28F12.1, trpa-2, tsp-9, tth-1, txt-3, uig-1, unc-62, unc-83, vab-1, vab-9,
W02B3.7, W03G11.4, W04A8.4, wrk-1, Y110A2AL.4, Y22D7AL.6, Y37A1A.4, Y37D8A.3, Y37E11B.2, Y40A1A.3, Y46H3C.7, Y49E10.10, Y50D4A.10, Y51H7C.12, Y57G11C.31, Y65B4BL.3, Y71F9AL.8, Y71F9B.13, Y71G10AR.4, Y80D3A.8, ZC412.10, ZC84.7, zfh-2, zig-8, ZK512.10,
ZK546.2, ZK896.1, ZK896.5, zmp-5

Genes expressed here: enriched, WBPaper00061340; WBPaper00061651 (42):
aff-1 aqp-2 C07E3.8 C26B9.3 ctsa-3.2 dbd-14 F32A5.4 F38B2.4 F40H3.3 glb-1 gst-10 H05C05.4 hhat-1 hil-7 ifa-1 inx-12 K09F5.6 lact-1 lact-2 lgc-27 lpr-1 lpr-3 lpr-4 lpr-6 M03E7.2
mam-8 mltn-13 nkb-3 pqn-35 pros-1 pugs-4 R08A2.5 T01C8.2 T04C12.11 T13C2.2 T19D12.6 ttr-31 ttr-43 ugt-50 W06A11.1 W09G12.10 Y32G9B.1

Genes expressed here: enriched, WBPaper00061651 (66):
- aldo-2 (Fructose-bisphosphate aldolase 2)
- atp-6
- B0252.3 (Major facilitator superfamily (MFS) profile domain-containing protein;Putative transporter B0252.3)
- BE10.4 (DUF148 domain-containing protein)
- brp-1 (uncharacterized protein)
- C06E7.2 (uncharacterized protein)
- C09D4.1 (putative MFS-type transporter C09D4.1)
- C35C5.9 (Group-specific protein)
- C45G7.13 (Ankyrin repeat protein)
- cal-5 (EF-hand domain-containing protein)
- ctc-1
- ctc-3
- cyp-33A1 (CYtochrome P450 family)
- dhsl-4 (DeHydrogenases, Short chain)
- dur-1 (Dauer Up-Regulated)
- eat-6 (Sodium/potassium-transporting ATPase subunit alpha)
- F14F9.8 (FIP (Fungus-Induced Protein) Related)
- F25D1.5 (DeHydrogenases, Short chain)
- F40F8.1 (UMP-CMP kinase;UMP-CMP kinase 2)
- F44E2.4 (LDL receptor domain-containing protein)
- F46H5.3 (putative arginine kinase F46H5.3)
- F56A4.3 (GST N-terminal domain-containing protein)
- F59B1.8 (CHK kinase-like domain-containing protein)
- faxc-1 (Failed AXon Connections homolog;GST N-terminal domain-containing protein)
- gegf-1 (EGF-like domain-containing protein)
- gst-28 (glutathione transferase)
- gst-33 (glutathione transferase)
- gst-5 (glutathione transferase;putative glutathione S-transferase 5)
- hprt-1 (Hypoxanthine phosphoribosyltransferase)
- K11H12.7 (Protein sleepless)
- M60.4 (MARVEL domain-containing protein)
- mfsc-1 (Major facilitator superfamily (MFS) profile domain-containing protein)
- ND1 (NADH dehydrogenase subunit 1)
- ND6 (NADH dehydrogenase subunit 6)
- nex-1 (Annexin)
- nlp-16 (Histidine-rich glycoprotein-like)
- pmpl-1 (UPF0057 membrane protein F47B7.1)
- pnp-1 (Purine nucleoside phosphorylase)
- R01H10.4 (uncharacterized protein)
- R05A10.2 (Secreted phosphoprotein 1)
- R09E12.9 (DUF4440 domain-containing protein)
- rfip-1 (FIP-RBD domain-containing protein)
- rrn-3.56 (rRNA)
- spig-1 (DUF4473 domain-containing protein)
- srlf-1 (SXP/RAL-2 family protein Ani s 5-like cation-binding domain-containing protein)
- T04F3.1 (Aminotransferase class I/classII large domain-containing protein)
- T05A7.7 (EB domain-containing protein)
- T16H12.9 (uncharacterized protein)
- T19B10.2 (DUF19 domain-containing protein)
- tbb-2 (Tubulin beta-2 chain)
- timp-1 (NTR domain-containing protein)
- ttr-15 (Transthyretin-like protein 15)
- ttr-18 (Transthyretin-like family protein)
- ttr-51 (Transthyretin-like family protein)
- txt-17 (transcellular chaperone signaling (x)cross tissue)
- vab-3 (Paired box protein 6 homolog)
- vha-10 (putative V-type proton ATPase subunit G)
- vha-13 (V-type proton ATPase catalytic subunit A)
- Y105C5B.5 (DUF4440 domain-containing protein)
- Y105E8A.13 (CSN8_PSD8_EIF3K domain-containing protein;Terminase small subunit)
- Y10G11A.1 (5'-nucleotidase)
- Y39G8B.1 (NADP-dependent oxidoreductase domain-containing protein)
- Y69H2.3 (Follistatin-like domain-containing protein;TIL domain-containing protein)
- zipt-2.1 (Zinc transporter ZIP3)
- ZK1320.9 (Acetyl-CoA hydrolase)
- ZK856.7 (uncharacterized protein)

Identifier: WBbt:0004927
Parent terms: is a embryonic cell; is a cephalic sheath cell; part of anterior ganglion (post); part of cephalic sensillum dorsal right
